GO term: N-acetyllactosamine synthase activity
Species: Homo sapiens
Database: Gene Ontology annotations
Description: Catalysis of the reaction: UDP-galactose + N-acetyl-D-glucosamine = UDP + N-acetyllactosamine.
Identifier: GO:0003945
Synonyms: UDP-galactose:N-acetyl-D-glucosamine 4-beta-D-galactosyltransferase activity
Parent terms: is a UDP-galactosyltransferase activity
Aspect: molecular function
Evidence codes: EXP inferred from experiment; IDA direct assay; IEA electronic annotation

Genes annotated directly (5):
- B4GALT1 (beta-1,4-galactosyltransferase 1): enables, EXP PMID:16157350; IDA PMID:2120039; IDA PMID:33805; IEA
- B4GALT5 (beta-1,4-galactosyltransferase 5): enables, IEA
- B4GALT3 (beta-1,4-galactosyltransferase 3): enables, EXP PMID:9405390; IEA
- B4GALT2 (beta-1,4-galactosyltransferase 2): enables, EXP PMID:11588157; EXP PMID:9405390; IEA
- B4GALT4 (beta-1,4-galactosyltransferase 4): enables, IDA PMID:9792633; IEA
